# positive regulation of vesicle fusion

Organism: Macaca mulatta
Source: Gene Ontology annotations
Aspect: biological process
Evidence codes: IBA biological aspect of ancestor; IEA electronic annotation

Any process that activates or increases the frequency, rate or extent of vesicle fusion.

Genes annotated directly (5):
- ANXA1 (annexin A1): involved in, IEA
- ANXA2 (annexin A2): involved in, IEA
- C2CD5 (C2 calcium dependent domain containing 5): involved in, IEA; IBA
- SYT3 (synaptotagmin 3): involved in, IBA
- SYT9 (synaptotagmin 9): involved in, IBA

Further genes annotated to more specific terms (15):
- SYT8 (synaptotagmin 8)
- SYT4 (synaptotagmin 4)
- DOC2G (double C2 domain gamma)
- SYT7 (synaptotagmin 7)
- SYT11 (synaptotagmin 11)
- SYT13 (synaptotagmin 13)
- SYT5 (synaptotagmin 5)
- SNCA (synuclein alpha)
- RPH3A (rabphilin 3A)
- DOC2B (double C2 domain beta)
- SYT1 (synaptotagmin 1)
- RPH3AL (rabphilin 3A like (without C2 domains))
- ZNRF1 (zinc and ring finger 1)
- SYT2 (synaptotagmin 2)
- DOC2A (double C2 domain alpha)

Identifier: GO:0031340
Synonyms: up regulation of vesicle fusion; up-regulation of vesicle fusion; upregulation of vesicle fusion
Parent terms: is a positive regulation of organelle organization; is a regulation of vesicle fusion; is a positive regulation of transport
Regulates: positively regulates vesicle fusion
Child terms with annotated genes: positive regulation of synaptic vesicle fusion to presynaptic active zone membrane (14); positive regulation of SNARE complex assembly (1); positive regulation of autophagosome-lysosome fusion (1)
